Organism: Homo sapiens
Source: Harmonizome dataset HPO Gene-Disease Associations
Set type: phenotype
Association: gene-phenotype associations by mapping disease genes to disease phenotypes
Measurement: association by data aggregation

Genes (7):
CLN3, CLN5, CLN6, CLN8, DNAJC5, NDRG1, TPP1

Set: curvilinear intracellular accumulation of autofluorescent lipopigment storage material
An intracellular accumulation of autofluorescent lipopigment storage material in a curved pattern. (Human Phenotype Ontology, HP_0003205)
Link: http://compbio.charite.de/hpoweb/showterm?id=HP:0003205
